Set: negative regulation of cytoskeleton organization
Species: Homo sapiens
Database: Harmonizome dataset GO Biological Process Annotations 2015
Description: Any process that stops, prevents, or reduces the frequency, rate or extent of the formation, arrangement of constituent parts, or disassembly of cytoskeletal structures. (Gene Ontology, GO_0051494)
Link: http://amigo.geneontology.org/amigo/term/GO:0051494
Set type: biological process

Genes (103):
- ADD1 (adducin 1)
- ADD2 (adducin 2)
- APC (APC regulator of Wnt signaling pathway)
- ARAP1 (ArfGAP with RhoGAP domain, ankyrin repeat and PH domain 1)
- ARFGEF1 (ARF guanine nucleotide exchange factor 1)
- ARHGAP6 (Rho GTPase activating protein 6)
- ARHGEF2 (Rho/Rac guanine nucleotide exchange factor 2)
- AURKA (aurora kinase A)
- AURKB (aurora kinase B)
- AVIL (advillin)
- BMERB1 (bMERB domain containing 1)
- BRCA1 (BRCA1 DNA repair associated)
- CAPG (capping actin protein, gelsolin like)
- CAPZA1 (capping actin protein of muscle Z-line subunit alpha 1)
- CAPZA2 (capping actin protein of muscle Z-line subunit alpha 2)
- CAPZA3 (capping actin protein of muscle Z-line subunit alpha 3)
- CAPZB (capping actin protein of muscle Z-line subunit beta)
- CAV3 (caveolin 3)
- CCNB1 (cyclin B1)
- CCNF (cyclin F)
- CDK5RAP2 (CDK5 regulatory subunit associated protein 2)
- CHMP2A (charged multivesicular body protein 2A)
- CIB1 (calcium and integrin binding 1)
- CKAP2 (cytoskeleton associated protein 2)
- CLASP1 (cytoplasmic linker associated protein 1)
- CLASP2 (cytoplasmic linker associated protein 2)
- CLIP3 (CAP-Gly domain containing linker protein 3)
- CORO1A (coronin 1A)
- CORO1B (coronin 1B)
- DLC1 (DLC1 Rho GTPase activating protein)
- DMTN (dematin actin binding protein)
- EML2 (EMAP like 2)
- EML4 (EMAP like 4)
- EPS8 (EGFR pathway substrate 8, signaling adaptor)
- ESPN (espin)
- FGF13 (fibroblast growth factor 13)
- FHOD3 (formin homology 2 domain containing 3)
- FKBP4 (FKBP prolyl isomerase 4)
- GMFB (glia maturation factor beta)
- GMFG (glia maturation factor gamma)
- GSN (gelsolin)
- HDAC6 (histone deacetylase 6)
- INPP5J (inositol polyphosphate-5-phosphatase J)
- INPP5K (inositol polyphosphate-5-phosphatase K)
- KANK1 (KN motif and ankyrin repeat domains 1)
- KATNB1 (katanin regulatory subunit B1)
- LIMA1 (LIM domain and actin binding 1)
- LMOD1 (leiomodin 1)
- LMOD2 (leiomodin 2)
- LMOD3 (leiomodin 3)
- MAP6D1 (MAP6 domain containing 1)
- MAPRE1 (microtubule associated protein RP/EB family member 1)
- MID1 (midline 1)
- MID1IP1 (MID1 interacting protein 1)
- MYADM (myeloid associated differentiation marker)
- MYOC (myocilin)
- NEK2 (NIMA related kinase 2)
- NPM1 (nucleophosmin 1)
- NUBP1 (NUBP iron-sulfur cluster assembly factor 1, cytosolic)
- PFN1 (profilin 1)
- PFN2 (profilin 2)
- PICK1 (protein interacting with PRKCA 1)
- PLEKHH2 (pleckstrin homology, MyTH4 and FERM domain containing H2)
- PPFIA1 (PPFI scaffold protein A1)
- PRKCD (protein kinase C delta)
- PRKN (parkin RBR E3 ubiquitin protein ligase)
- RDX (radixin)
- S1PR1 (sphingosine-1-phosphate receptor 1)
- SBDS (SBDS ribosome maturation factor)
- SCIN (scinderin)
- SHANK1 (SH3 and multiple ankyrin repeat domains 1)
- SHANK3 (SH3 and multiple ankyrin repeat domains 3)
- SHROOM2 (shroom family member 2)
- SLIT2 (slit guidance ligand 2)
- SNCA (synuclein alpha)
- SPECC1L (sperm antigen with calponin homology and coiled-coil domains 1 like)
- SPTA1 (spectrin alpha, erythrocytic 1)
- SPTAN1 (spectrin alpha, non-erythrocytic 1)
- SPTB (spectrin beta, erythrocytic)
- SPTBN1 (spectrin beta, non-erythrocytic 1)
- SPTBN2 (spectrin beta, non-erythrocytic 2)
- SPTBN4 (spectrin beta, non-erythrocytic 4)
- SPTBN5 (spectrin beta, non-erythrocytic 5)
- STMN1 (stathmin 1)
- STMN2 (stathmin 2)
- TACSTD2 (tumor associated calcium signal transducer 2)
- TBCD (tubulin folding cofactor D)
- TMEM67 (transmembrane protein 67)
- TMOD1 (tropomodulin 1)
- TMOD2 (tropomodulin 2)
- TMOD3 (tropomodulin 3)
- TMOD4 (tropomodulin 4)
- TMSB10 (thymosin beta 10)
- TMSB4X (thymosin beta 4 X-linked)
- TMSB4Y (thymosin beta 4 Y-linked)
- TRIM37 (tripartite motif containing 37)
- TRIM54 (tripartite motif containing 54)
- TRIOBP (TRIO and F-actin binding protein)
- TWF1 (twinfilin actin binding protein 1)
- TWF2 (twinfilin actin binding protein 2)
- VIL1 (villin 1)
- VILL (villin like)
- WASF2 (WASP family member 2)
